Organism: Homo sapiens
Source: Enrichr library DepMap WG CRISPR Screens Broad CellLines 2019
Set type: genes whose CRISPR knockout reduces the fitness of a cancer cell line
Resource: https://depmap.org/

Genes (424):
GTSE1, GATAD2A, NDUFAF1, TAF6L, MSRB1, HS6ST1, CBLN1, OR4M2, WBP1L, DNAJB1, PPP4R3A, MRPL44, PLEKHN1, COX16, AP1G2, EEF1AKMT3, DLD, TRIR, ATIC, TRAF2, BRD2, ESPN, PRPF39, C16orf86, NBPF15,
SET, UQCC4, FMO1, MRPL22, PRP4K, NSUN4, FDX1, NDUFV2, NDUFS1, PYURF, TAF4, PDE12, COXFA4, CYP27B1, GPHRA, DLST, ASH1L, DARS2, DIDO1, NKX2-5, ITPK1, USH1G, CLPS, IL36A, DMAC1,
HNF1B, COX6B1, ZNF629, TOX4, SREBF2, CARS2, RNF26, ZBTB7A, CCNE1, COA3, TMEM208, MRPL48, SAMD4B, TWF1, FAM219A, UBE2Q2P16, CLK2, IPPK, ZNF638, TCTN1, NDUFB5, HMBS, H2AC18, NDUFA9, MGAT1,
MEX3A, C6orf136, MRPL37, TXN2, FLOT1, TRNAU1AP, RHPN1, TPM4, MT2A, SH3PXD2A, AMER2, SLC30A9, MRPL51, VPS45, SPINT1, NOA1, ZNF174, SCNM1, COMMD8, MCRS1, DDX19B, GATC, COX18, OGDH, MZF1,
WRN, TRIT1, ENKD1, ATP5F1A, RBFA, SNRPB2, ILK, NPM3, COQ7, ZNF469, MTERF2, CAD, DPPA3, HCRTR1, ANKRD11, MTRNR2L1, TROAP, RAB18, WDR54, DDN, PTDSS1, NRAS, LENG1, SPTSSA, TREML2,
DPPA2, SLC39A10, AHCYL1, SMARCA4, ARHGEF28, RFK, VWA1, CHLSN, CCDC137, PDSS2, RPIA, UQCC3, RBSN, MMP17, MED27, RREB1, CPAMD8, MAPRE1, GATB, NME6, FOXL2, MRPL1, DDRGK1, RTN4IP1, P3H1,
B3GNT4, FAM120A2P, NMNAT1, KCTD10, BRD7, TMT1A, TADA1, LUC7L2, DHX38, FCN2, CHP1, NIPBL, ELMO2, NSRP1, ALX3, RPL26L1, ZNF74, NDUFB2, WWTR1, NGDN, KPNA6, MECOM, CYP4F11, WHAMM, MRPS30,
TACR1, HIGD2A, UBE2S, TUFM, HAX1, ACSL3, KCNA10, RBX1, NDUFB9, FIS1, GFPT1, SRXN1, GCSH, INAFM1, PAX8, KMT2C, ATP6V0D1, LSM14A, UMPS, GTF2I, NDUFS3, TMCO5A, CDC25C, PFAS, PIGS,
UQCC1, UTP6, MATK, AK4, RRAGC, TRIM49C, MRPL24, NXT1, MTG1, COX4I1, RPUSD3, NDUFC2, DDX28, SREBF1, NPIPB5, TPH2, PAXIP1, WASF2, KRTDAP, MEMO1, NDUFA5, DLG5, AAK1, ZNF506, PAK5,
MRPS28, STXBP3, SCO1, REXO2, MIMS1, ZNF24, TOMM70, OGFR, MRPL46, CHKA, NAMPT, UXS1, SYT15, ACAD9, LURAP1, ATP5MG, COA5, PALB2, VAC14, NFATC2IP, PABIR1, RPL22L1, OR1E2, RMND5A, HAP1,
BRD8, PSPC1, E2F1, YTHDF2, MRPL23, WDR59, PTAR1, RANBP3, PTOV1, EAPP, ECSIT, ABCG1, PSAT1, MRPL47, PDF, DERL2, RFC1, MRM2, RIF1, CS, PTCD1, NDUFAF7, KRTAP5-9, EIF4E2, PRR7,
NDUFAF5, CASTOR3P, TIPRL, NCOA5, TBP, CA5A, VKORC1L1, TAF3, SLC25A25, NDUFB3, KRTAP10-11, POLQ, MRPL30, PAGR1, CRK, SELENOW, LIAS, STRA13, TIMMDC1, MALSU1, BET1, UBE2C, MOGS, MRPS2, ARSB,
CD2BP2, PA2G4, KHDRBS1, NDUFAF4, TRNP1, TWF2, NSD1, RRAD, DCAF6, PRSS50, LGALS14, MICB, STX4, SLC7A1, FCGR1BP, LOXL3, NBPF6, COX11, FFAR2, WDR83, GDF1, SDHAF1, ASF1B, FPGS, SACK1E,
ATP5PO, NDUFB7, MDH2, NPIPA5, CLDN19, TYMS, SLC1A5, OR4N2, MAEA, MINDY2, TMEM41B, EAF1, FOXC2, STAMBP, CCDC144NL, EIF3J, FECH, ABT1, COA6, GOLGA6L6, TRUB2, COX6A1, CDK4, ZC3H13, RGPD2,
C2orf68, PMM2, TEAD3, SUGP2, UQCR10, EXOC2, ACOT12, ZNF511, SMAGP, HBS1L, SLC25A48, LINC02875, TMEM127, ACACA, USE1, GPR61, SURF1, POLG, MTERF4, NDUFA10, GOLGA8N, C19orf25, GABPB1, SLMAP, MRPS18C,
SPAG5, GOLGA6L10, ATG2A, STUB1, IBA57, ACD, HPCA, NDUFC1, H2BC18, ZNF133, ARF3, CSNK2A3, TMEM82, ATP5PB, KRAS, NDUFS8, RPUSD4, GOLGA6B, SLC2A1, SCO2, EXOC3L1, RHOA, UQCC2, ATP5PF, PCNX3,
DNM1, EP300, COX10, PNRC2, FAIM, SLBP, ZNF593, PRAMEF12, MED31, GART, RPP25L, MRPL58, PIGB, CLUH, PAICS, UGP2, PEX11B, TSC2, TMEM242, GTF2H2, ARID2, NDUFV1, BBLN, PLA2G4D

Gene set: HEC-59
